GO term: lipid biosynthetic process
Species: Candida parapsilosis CDC317
Database: Gene Ontology annotations
Description: The chemical reactions and pathways resulting in the formation of lipids, compounds soluble in an organic solvent but not, or sparingly, in an aqueous solvent.
Identifier: GO:0008610
Synonyms: lipid anabolism; lipid biosynthesis; lipid formation; lipid synthesis; lipogenesis
Parent terms: is a lipid metabolic process; is a biosynthetic process
Child terms with annotated genes: fatty acid biosynthetic process (12); steroid biosynthetic process (8); isoprenoid biosynthetic process (8); phospholipid biosynthetic process (19); glycolipid biosynthetic process (4); sphingolipid biosynthetic process (3); glycerolipid biosynthetic process (13)
Aspect: biological process
Evidence codes: IEA electronic annotation; IMP mutant phenotype

Genes annotated directly (1):
- UPC2 (Upc2p): acts upstream of or within, IMP PMID:22192698

Genes annotated directly: acts upstream of or within, IEA (5):
- ERG25 (methylsterol monooxygenase)
- ERG251 (Erg251p)
- ERG9 (bifunctional farnesyl-diphosphate farnesyltransferase/squalene synthase)
- SCS7 (fatty acid alpha-hydroxylase)
- SUR2 (sphingosine hydroxylase)

Further genes annotated to more specific terms (46):
- CPAR2_803770 (trans-hexaprenyltranstransferase)
- PPT2 (holo-)
- CEM1 (fatty acid synthase)
- FAS1 (tetrafunctional fatty acid synthase subunit)
- ACP12 (acyl carrier protein)
- LAC1 (Lac1p)
- ERG12 (mevalonate kinase)
- LAB5 (putative lipoate synthase)
- CPAR2_302800 (uncharacterized protein)
- ERG26 (sterol-4-alpha-carboxylate 3-dehydrogenase (decarboxylating))
- PSD2 (phosphatidylserine decarboxylase 2)
- CPAR2_109550 (cardiolipin synthase)
- SLC1 (1-acylglycerol-3-phosphate O-acyltransferase)
- PSD1 (phosphatidylserine decarboxylase 1)
- OLE1 (stearoyl-CoA 9-desaturase)
- INO1 (inositol-3-phosphate synthase)
- CPAR2_603180 (uncharacterized protein)
- MVD (diphosphomevalonate decarboxylase)
- FAS2 (trifunctional fatty acid synthase subunit)
- CPAR2_100720 (uncharacterized protein)
- CPAR2_503430 (uncharacterized protein)
- BTS1 (farnesyltranstransferase)
- HMG1 (hydroxymethylglutaryl-CoA reductase (NADPH))
- DAP1 (Dap1p)
- ERG7 (lanosterol synthase)
- IDI1 (isopentenyl-diphosphate delta-isomerase)
- SPT14 (phosphatidylinositol N-acetylglucosaminyltransferase)
- ERG6 (sterol 24-C-methyltransferase)
- ACC1 (acetyl-CoA carboxylase)
- CPAR2_502080 (uncharacterized protein)
- ACP1 (Acp1p)
- OLE2 (Ole2p)
- ERG1 (squalene monooxygenase)
- ERG13 (hydroxymethylglutaryl-CoA synthase)
- FAD2 (Fad2p)
- CPAR2_500260 (CDP-diacylglycerol--inositol 3-phosphatidyltransferase)
- CPAR2_703140 (bifunctional diacylglycerol cholinephosphotransferase/ethanolaminephosphotransferase)
- PTH1 (putative phosphatidate cytidylyltransferase)
- VPS34 (phosphatidylinositol 3-kinase)
- PLD1 (phospholipase D)
- DES1 (Des1p)
- ERG24 (delta(14)-sterol reductase)
- ERG4 (delta(24(24(1)))-sterol reductase)
- FAD3 (Fad3p)
- CHO1 (CDP-diacylglycerol-serine O-phosphatidyltransferase)
- ERG3 (C-5 sterol desaturase)
